Relations of Homo sapiens STARD3NL in curated interaction databases, through Pathway Commons

STARD3NL interacts with AGPAT5 (BioGRID) [PMID 33961781]; AMY1A (BioGRID) [PMID 33961781]; AMY1B (BioGRID) [PMID 33961781]; AMY1C (BioGRID) [PMID 33961781]; ATP13A3 (BioGRID) [PMID 33961781]; ATP5PB (BioGRID) [PMID 33961781]; ATP5PF (BioGRID) [PMID 33961781]; ATP9A (BioGRID) [PMID 33961781]; CD63 (BioGRID) [PMID 33961781]; CHRM5 (IntAct/BioGRID) [PMID 28298427]; CYP2S1 (BioGRID) [PMID 33961781]; ELAVL1 (BioGRID) [PMID 19322201]; ELK1 (IntAct/BioGRID) [PMID 21988832]; ENDOD1 (BioGRID) [PMID 33961781]; ERGIC2 (BioGRID) [PMID 33961781]; ERGIC3 (BioGRID) [PMID 33961781]; FASTKD1 (BioGRID) [PMID 33961781]; GP5 (BioGRID) [PMID 33961781]; GPAA1 (BioGRID) [PMID 33961781]; GPAT4 (BioGRID) [PMID 33961781]; GPR108 (BioGRID) [PMID 33961781]; GPR35 (BioGRID) [PMID 33961781]; HCST (IntAct/BioGRID) [PMID 32296183]; INTS1 (BioGRID) [PMID 33961781]; KIAA2013 (BioGRID) [PMID 33961781].
STARD3NL interacts with KLRC1 (BioGRID) [PMID 33961781]; LNPEP (BioGRID) [PMID 33961781]; LPAR1 (BioGRID) [PMID 33961781]; LPAR2 (BioGRID) [PMID 33961781]; LPGAT1 (BioGRID) [PMID 33961781]; MBOAT7 (BioGRID) [PMID 33961781]; MOSPD2 (IntAct/BioGRID) [PMID 29858488, 33961781]; NDUFAF1 (BioGRID) [PMID 33961781]; P2RY8 (BioGRID) [PMID 33961781]; PIGS (BioGRID) [PMID 33961781]; POMGNT1 (BioGRID) [PMID 33961781]; PTDSS2 (BioGRID) [PMID 33961781]; SLC25A19 (BioGRID) [PMID 33961781]; SLC25A4 (BioGRID) [PMID 33961781]; SLC25A40 (BioGRID) [PMID 33961781]; SLC4A2 (BioGRID) [PMID 33961781]; SLC6A5 (BioGRID) [PMID 33961781]; ST3GAL1 (BioGRID) [PMID 33961781]; STOM (IntAct/BioGRID) [PMID 27173435]; SYNJ2BP (BioGRID) [PMID 31536960]; TMEM106B (BioGRID) [PMID 35271311]; TMEM231 (BioGRID) [PMID 33961781]; TNFSF8 (BioGRID) [PMID 33961781]; TOMM22 (BioGRID) [PMID 31536960]; VAPA (IntAct) [PMID 24105263].
STARD3NL interacts with VAPB (IntAct) [PMID 24105263]; WFS1 (BioGRID) [PMID 33961781]; ZDHHC13 (BioGRID) [PMID 33961781].